Organism: Gallus gallus
Source: Gene Ontology annotations
Aspect: biological process
Evidence codes: IEA electronic annotation

Genes annotated directly (1):
- GLCE (glucuronic acid epimerase): involved in, IEA

GO term: heparin proteoglycan biosynthetic process
The chemical reactions and pathways resulting in the formation of heparin proteoglycans, which consist of a core protein linked to a heparin glycosaminoglycan. The heparin chain is composed of the repeating disaccharide unit beta-(1,4)-N-acetyl-D-glucosamine-alpha-(1,4)-hexuronic acid, the former being either sulfated or deacetylated on its amino group as well as sulfated on one of its hydroxyl groups, and the latter being a mixture of sulfated and nonsulfated D-glucuronic and L-iduronic acids. Heparin is similar to heparan sulfate but it contains more N-sulfate and O-sulfate groups. Heparin chains are covalently linked to serine/threonine residues (O-linked) of the core protein via a tetrasaccharide linker sequence (xylose-galactose-galactose-glucuronate).
Identifier: GO:0030210
Synonyms: heparin anabolism; heparin biosynthesis; heparin formation; heparin synthesis
Parent terms: is a heparin proteoglycan metabolic process; is a protein O-linked glycosylation via xylose
